# endonuclease activity, active with either ribo- or deoxyribonucleic acids and producing 3'-phosphomonoesters

Organism: Homo sapiens
Source: Harmonizome dataset GO Molecular Function Annotations
Set type: molecular function
Association: gene-molecular function associations from curated gene annotations
Measurement: association by literature curation

Catalysis of the hydrolysis of ester linkages within nucleic acids by creating internal breaks to yield 3'-phosphomonoesters. (Gene Ontology, GO_0016894)

Genes (16):
- DNASE2 (deoxyribonuclease 2, lysosomal)
- DNASE2B (deoxyribonuclease 2 beta)
- GEN1 (GEN1 structure-specific endonuclease)
- MUS81 (MUS81 structure-specific endonuclease subunit)
- RAD51C (RAD51 paralog C)
- RNASE1 (ribonuclease A family member 1, pancreatic)
- RNASE2 (ribonuclease A family member 2)
- RNASE4 (ribonuclease A family member 4)
- RNASE8 (ribonuclease A family member 8)
- RNASET2 (ribonuclease T2)
- SLX4 (SLX4 structure-specific endonuclease subunit)
- TEFM (transcription elongation factor, mitochondrial)
- TSEN15 (tRNA splicing endonuclease subunit 15)
- TSEN2 (tRNA splicing endonuclease subunit 2)
- TSEN34 (tRNA splicing endonuclease subunit 34)
- XRCC3 (X-ray repair cross complementing 3)

Link: http://amigo.geneontology.org/amigo/term/GO:0016894
